# animal organ regeneration (GO:0031100)

Organism: Danio rerio
Source: FishEnrichr library GO Biological Process 2018
Set type: genes annotated to a Gene Ontology biological process

Genes (22):
alms1, pax4, hnf1ba, fitm2, uhrf1, pepd, hnf4a, srebf1, wfs1b, notch2, camk1da, glis3, c2cd4a, fhl1b, cdkal1, adamts9, ide, thada, gck, top2a, gckr, klhl42
